Organism: Mus musculus
Source: miEAA, miRTarBase mature

microRNAs (10):
- mmu-miR-129-2-3p
- mmu-miR-5133
- mmu-miR-3470a
- mmu-miR-28c
- mmu-miR-28b
- mmu-miR-129-1-3p
- mmu-miR-1896
- mmu-miR-3064-5p
- mmu-miR-3085-3p
- mmu-miR-296-3p

microRNA set: Prss43
